Organism: Caenorhabditis elegans
Source: Alliance of Genome Resources curated wild-type expression

Genes expressed here (3):
- elt-6 (Transcription factor elt-6): (Nematoda Life Stage, in situ reporter) PMID:11532911
- egl-18 (Putative transcription factor egl-18): (Nematoda Life Stage, in situ reporter) PMID:11532911
- hlh-2 (Helix-loop-helix protein hlh-2): (Nematoda Life Stage, immunohistochemistry) PMID:9187144

Structure: ABarppapa
embryonic cell
Identifier: WBbt:0006529
Parent terms: is a embryonic cell
